Organism: Homo sapiens
Source: Gene Ontology annotations
Aspect: molecular function
Evidence codes: IDA direct assay; IEA electronic annotation; IMP mutant phenotype; TAS traceable author statement

Genes annotated directly (2):
- CRIM1 (cysteine rich transmembrane BMP regulator 1): enables, TAS PMID:10642437
- IGF1R: enables, TAS PMID:10749889; IMP (has input IGF1; occurs in choroid plexus epithelial cell; has end location cerebrospinal fluid; has start location blood serum) PMID:16306401; IDA PMID:7679099; IEA

GO term: insulin-like growth factor receptor activity
Combining with insulin-like growth factor receptor ligand and transmitting the signal across the plasma membrane to initiate a change in cell activity.
Identifier: GO:0005010
Synonyms: IGF receptor activity; IGF-activated receptor activity; insulin-like growth factor-activated receptor activity
Parent terms: is a transmembrane receptor protein tyrosine kinase activity
